glial cell migration
Rattus norvegicus, Gene Ontology annotations

The orderly movement of a glial cell, non-neuronal cells that provide support and nutrition, maintain homeostasis, form myelin, and participate in signal transmission in the nervous system.

Identifier: GO:0008347
Synonyms: glia cell migration
Parent terms: is a cell migration; part of gliogenesis
Child terms with annotated genes: telencephalon glial cell migration (31); Schwann cell migration (2); astrocyte cell migration (7); microglial cell migration (2)
Aspect: biological process
Evidence codes: IDA direct assay; IEA electronic annotation; IMP mutant phenotype; ISO sequence orthology; ISS sequence or structural similarity

Genes annotated directly (10):
- Fn1 (fibronectin 1): involved in, IDA PMID:19172391
- Ccl2 (C-C motif chemokine ligand 2): involved in, IMP PMID:23010641
- Tspo (translocator protein): involved in, IDA PMID:18190798
- P2ry12 (purinergic receptor P2Y12): involved in, IMP PMID:20681951
- Cd9 (CD9 molecule): involved in, IEA; ISO
- Vcan (versican): involved in, ISO
- Ptprb (protein tyrosine phosphatase, receptor type, B): involved in, IMP PMID:14692702
- Epha4 (Eph receptor A4): involved in, IMP PMID:20335460
- P2ry1 (purinergic receptor P2Y1): involved in, IMP PMID:20681951
- Tgfb2 (transforming growth factor, beta 2): involved in, ISS; ISO

Genes annotated directly: acts upstream of or within, ISO (4):
- Ndn (necdin, MAGE family member)
- Cspg4 (chondroitin sulfate proteoglycan 4)
- Matn2 (matrilin 2)
- Nr2e1 (nuclear receptor subfamily 2, group E, member 1)

Further genes annotated to more specific terms (39):
Dab1, Gli3, Pi4ka, Dcx, Prcd, Arhgef7, Bmerb1, Enpp1, Scrib, Zmiz1, Hexb, Cdk5r2, Dab2ip, Cdk5r1, Socs7, Wdr47, Srgap2, Adgrg1, Mmp14, Cdk5, Lamb1, Pmp22, Foxg1, Reln, Ulk4,
Col3a1, Sun2, Apcdd1, Rtn4, Get4, Adat3, Ccl3, Lrp8, Mboat7, Disc1, Syne2, Pafah1b1, Ctnnb1, Sun1
